miR-1251-5p
Mus musculus, TargetScan Mouse

Method: predicted from conserved seed matches in 3' UTRs; 8mer sites are usually the strongest, then 7mer-m8 and 7mer-A1

Predicted targets whose best site is 7mer-1a (38):
Adamts3 Ank1 B4galt4 Brd4 Cald1 Cask Ccdc6 Chek1 Chtf8 Cul3 Dcun1d4 Dimt1 Dnajb9 Ess2 Fbrs Hs2st1 Hsf2bp Ing2 Klhdc2 Me1 Mex3a Mmp16 Pabir1 Pappa Pknox1
Ppargc1b Prorsd1 Ptpn9 Rarg Rela Repin1 Slc25a33 Smc3 Smyd3 Sqor Twist1 Vapb Zbtb17

Predicted targets whose best site is 7mer-m8 (46):
- Nav3 (neuron navigator 3)
- Nme2 (NME/NM23 nucleoside diphosphate kinase 2)
- Nhsl2 (NHS like 2)
- Sema3a (sema domain, immunoglobulin domain (Ig), short basic domain, secreted, (semaphorin) 3A)
- Lsm12 (LSM12 homolog)
- Amer1 (APC membrane recruitment 1)
- Thbs2 (thrombospondin 2)
- Lrrc40 (leucine rich repeat containing 40)
- Alkbh5 (alkB homolog 5, RNA demethylase)
- Tpt1 (tumor protein, translationally-controlled 1)
- Mdp1 (magnesium-dependent phosphatase 1)
- Xpo5 (exportin 5)
- Col7a1 (collagen, type VII, alpha 1)
- Htra2 (HtrA serine peptidase 2)
- Spink1 (serine peptidase inhibitor, Kazal type 1)
- Nme1-nme2 (Nme1-Nme2 readthrough)
- Zswim6 (zinc finger SWIM-type containing 6)
- Lmtk3 (lemur tyrosine kinase 3)
- Cplx2 (complexin 2)
- Pdgfc (platelet-derived growth factor, C polypeptide)
- Brap (BRCA1 associated protein)
- Tnrc6b (trinucleotide repeat containing 6b)
- Capn3 (calpain 3)
- Hlf (HLF transcription factor, PAR bZIP family)
- Stag1 (STAG1 cohesin complex component)
- Spata2 (spermatogenesis associated 2)
- Tceanc2 (transcription elongation factor A (SII) N-terminal and central domain containing 2)
- Sorl1 (sortilin-related receptor, LDLR class A repeats-containing)
- Igf1 (insulin-like growth factor 1)
- Runx1t1 (RUNX1 translocation partner 1)
- Megf9 (multiple EGF-like-domains 9)
- Sdhc (succinate dehydrogenase complex, subunit C, integral membrane protein)
- Tent5a (terminal nucleotidyltransferase 5A)
- Pabpn1 (poly(A) binding protein, nuclear 1)
- Celf3 (CUGBP, Elav-like family member 3)
- Zfp282 (zinc finger protein 282)
- Emc6 (ER membrane protein complex subunit 6)
- Kifbp (kinesin family binding protein)
- Prox1 (prospero homeobox 1)
- Ccdc120 (coiled-coil domain containing 120)
- Plaat3 (phospholipase A and acyltransferase 3)
- Sox4 (SRY (sex determining region Y)-box 4)
- Zfp219 (zinc finger protein 219)
- Gramd1b (GRAM domain containing 1B)
- Ark2c (arkadia (RNF111) C-terminal like ring finger ubiquitin ligase 2C)
- Foxp2 (forkhead box P2)

Predicted targets whose best site is 8mer (65):
- Rnd3 (Rho family GTPase 3)
- Fign (fidgetin)
- Pepd (peptidase D)
- Lin7a (lin-7 homolog A, crumbs cell polarity complex component)
- Mbl1 (mannose-binding lectin (protein A) 1)
- Paqr9 (progestin and adipoQ receptor family member IX)
- Adra2b (adrenergic receptor, alpha 2b)
- Ppp1r3e (protein phosphatase 1, regulatory subunit 3E)
- Stx11 (syntaxin 11)
- Spty2d1 (SPT2 chromatin protein domain containing 1)
- Clic5 (chloride intracellular channel 5)
- Tmem267 (transmembrane protein 267)
- Phf21b (PHD finger protein 21B)
- Gnaq (guanine nucleotide binding protein, alpha q polypeptide)
- Abi2 (abl interactor 2)
- Nfic (nuclear factor I/C)
- A830073O21Rik (RIKEN cDNA A830073O21 gene)
- Zfp609 (zinc finger protein 609)
- Pip5k1a (phosphatidylinositol-4-phosphate 5-kinase, type 1 alpha)
- Ap5b1 (adaptor-related protein complex 5, beta 1 subunit)
- Qser1 (glutamine and serine rich 1)
- Gpr161 (G protein-coupled receptor 161)
- Setd3 (SET domain containing 3)
- Robo4 (roundabout guidance receptor 4)
- Pcolce2 (procollagen C-endopeptidase enhancer 2)
- Spns3 (SPNS lysolipid transporter 3, sphingosine-1-phosphate (putative))
- Ercc6 (excision repair cross-complementing rodent repair deficiency, complementation group 6)
- Apbb2 (amyloid beta precursor protein binding family B member 2)
- Wars2 (tryptophanyl tRNA synthetase 2 (mitochondrial))
- Prune2 (prune homolog 2)
- Elp1 (elongator complex protein 1)
- Rpl10l (ribosomal protein L10-like)
- Zfp574 (zinc finger protein 574)
- H1f2 (H1.2 linker histone, cluster member)
- Gm9930 (predicted gene 9930)
- Cryz (crystallin, zeta)
- Nova2 (NOVA alternative splicing regulator 2)
- Bag4 (BCL2-associated athanogene 4)
- Popdc3 (popeye domain containing 3)
- Tmem181a (transmembrane protein 181A)
- Adam10 (a disintegrin and metallopeptidase domain 10)
- Purb (purine rich element binding protein B)
- Drc8 (dynein regulatory complex subunit 8)
- Lep (leptin)
- Glp1r (glucagon-like peptide 1 receptor)
- Naa50 (N(alpha)-acetyltransferase 50, NatE catalytic subunit)
- Ccnd2 (cyclin D2)
- Mn1 (Mn1 proto-oncogene, transcriptional regulator)
- Tmem233 (transmembrane protein 233)
- Erbb4 (erb-b2 receptor tyrosine kinase 4)
- Kpna3 (karyopherin subunit alpha 3)
- Etv5 (ets variant 5)
- Cenpi (centromere protein I)
- Tcta (T cell leukemia translocation altered gene)
- Ctnnd1 (catenin delta 1)
- Macir (macrophage immunometabolism regulator)
- Taok1 (TAO kinase 1)
- Ndst1 (N-deacetylase/N-sulfotransferase (heparan glucosaminyl) 1)
- Acsm2 (acyl-CoA synthetase medium-chain family member 2)
- Ctnna3 (catenin alpha 3)
- Peak1 (pseudopodium-enriched atypical kinase 1)
- Tram1l1 (translocation associated membrane protein 1-like 1)
- Ncbp3 (nuclear cap binding subunit 3)
- Hs6st3 (heparan sulfate 6-O-sulfotransferase 3)
- Gm28635
